# transport along microtubule

Organism: Homo sapiens
Source: Harmonizome dataset GO Biological Process Annotations 2025
Set type: biological process
Association: gene-biological process associations from curated gene annotations
Measurement: association by literature curation

Genes (21):
BORCS7 CDC42 COPG2 APBA1 KXD1 APP ARHGAP21 BAG3 BORCS5 SNAPIN CLIP3 DYNC1I1 BLOC1S1 SPG11 COPG1 KIFBP CAMSAP3 BORCS6 BLOC1S2 DYNC1I2 BORCS8

Link: http://amigo.geneontology.org/amigo/term/GO:0010970
